Ac-LEVD-CHO
Homo sapiens, Probes & Drugs

Targets (9):
- CASP4 (caspase 4): biochemical pActivity 7.08
- CASP8 (caspase 8): biochemical pActivity 8.48
- CASP2 (caspase 2): biochemical pActivity 5.77
- CASP5 (caspase 5): biochemical pActivity 6.85
- CASP10 (caspase 10): biochemical pActivity 6.85
- CASP7 (caspase 7): biochemical pActivity 7.62
- CASP3 (caspase 3): biochemical pActivity 7.24
- CASP9 (caspase 9): biochemical pActivity 8.68
- CASP6 (caspase 6): biochemical pActivity 7.24
